Organism: Schizosaccharomyces pombe
Source: Gene Ontology annotations
Aspect: biological process
Evidence codes: IMP mutant phenotype

Genes annotated directly (1):
- tel1 (ATM checkpoint kinase): involved in, IMP PMID:30217891

GO term: spatial regulation of meiotic DNA double-strand break formation involved in reciprocal meiotic recombination
Any process that modulates the distribution of sites along the chromosome where meiotic DNA double-strand break formation takes place as part of reciprocal meiotic recombination.
Identifier: GO:0062209
Synonyms: regulation of spatial distribution of meiotic DNA double-strand break formation involved in reciprocal meiotic recombination; regulation of spatial distribution of meiotic DSB formation involved in reciprocal meiotic recombination
Parent terms: is a regulation of meiotic DNA double-strand break formation involved in reciprocal meiotic recombination
